ROEMERINE
Homo sapiens, DGIdb

Targets (5):
- CASP7 (caspase 7): DTC
- CASP6 (caspase 6): DTC
- POLB (DNA polymerase beta): DTC
- RAB9A (RAB9A, member RAS oncogene family): DTC
- APAF1 (apoptotic peptidase activating factor 1): DTC
